proprioception
Mus musculus, Gene Ontology annotations

The series of events by which an organism senses the position, location, orientation, and movement of the body and its parts. Proprioception is mediated by proprioceptors, sensory nerve terminals found in muscles, tendons, and joint capsules, which give information concerning movements and position of the body. The receptors in the labyrinth are sometimes also considered proprioceptors.

Identifier: GO:0019230
Parent terms: is a sensory perception; part of neuromuscular process controlling posture
Child terms with annotated genes: proprioception involved in equilibrioception (1)
Aspect: biological process
Evidence codes: IMP mutant phenotype; ISS sequence or structural similarity

Genes annotated directly (5):
- Tmem150c (transmembrane protein 150C): involved in, IMP PMID:27321926
- Gbx1 (gastrulation brain homeobox 1): acts upstream of or within, IMP PMID:23418536
- Rnf170 (ring finger protein 170): acts upstream of or within, ISS PMID:26433933
- Fxn (frataxin): acts upstream of or within, IMP PMID:11175786; IMP PMID:14985441
- Mecp2 (methyl CpG binding protein 2): acts upstream of or within, IMP PMID:16467389; IMP PMID:18321864

Further genes annotated to more specific terms (1):
Pou4f1
